Dyskinetic syndrome
Homo sapiens, DisGeNET, curated associations

UMLS: C0013384
Class: Disease or Syndrome

Associated genes (7):
- DRD2 (dopamine receptor D2): score 0.40; CTD; 1 papers
- OPRM1 (opioid receptor mu 1): score 0.32; CTD; 1 papers
- HTR2A (5-hydroxytryptamine receptor 2A): score 0.31; CTD; 1 papers
- PDYN (prodynorphin): score 0.31; CTD; 1 papers
- PPP1R1B (protein phosphatase 1 regulatory inhibitor subunit 1B): score 0.31; CTD; 1 papers
- CP (ceruloplasmin): score 0.30; CTD; 1 papers
- MYORG (myogenesis regulating glycosidase): score 0.30; GENOMICS_ENGLAND; 1 papers
